PFOCR Pathways 2023
Organism: Homo sapiens
Source: Enrichr
Each entry lists genes read from a pathway figure of a published paper.

## PMC5378054 F4
Genes: TGFB1, BMP4, SP1, BMP2, E2F4, BMP7

## PMC5378159 F1
Genes: CYP27A1, UGT3A2, CYP7B1, CYP46A1, UGT3A1, CYP7A1, CH25H, HSD11B1

## PMC5378159 F3
Genes: CYP27A1, UGT3A2, UGT3A1, CYP7A1, DHCR7, HSD11B1

## PMC7146376 F2
Genes: CYP27A1, CYP27B1, VDR, CYP24A1, CYP2R1, CYP3A4, DHCR7

## PMC5378934 F8
Genes: TBL1XR1, MMP7, ZEB2, CDH2, CDH1

## PMC198547 F8
Genes: POMC, STAT3, NPY, MC4R, AGRP

## PMC5381059 F1
Genes: CD40, APC, CD28, CTLA4, ICOS

## PMC5381110 F6
Genes: GCSH, GLDC, DMGDH, SARDH, SHMT1, GLYAT, PHGDH, GNMT

## PMC5381176 F8
Genes: PTEN, TSC2, TSC1, PDK1, MTOR, EGFR

## PMC5381904 F2
Genes: PRKAA2, APC, CDK6, CDK4, AURKA, PDK4, AURKB

## PMC5381938 F1
Genes: CD4, APC, IFNG, CD28, CTLA4

## PMC5382109 F5
Genes: CARD11, MYD88, BCR, BCL10, RELB, MALT1

## PMC5701683 F2
Genes: NRAS, MIA, TYRO3, BRAF, SOX10, MTOR

## PMC5383719 F3
Genes: CD2AP, MYD88, SRC, SYK, TLR4

## PMC7203694 F8
Genes: APAF1, CASP7, BCL2, BAX, MDM2

## PMC5384027 F1
Genes: MDC1, RNF168, RAD51, FANCD2, RIF1, ATM, BRCA1, RNF8

## PMC6171999 F1
Genes: LYN, BCR, BTK, BLNK, RAC1, RAC2, GRB2

## PMC6771382 F2
Genes: RAD51, RAD52, EXO1, RMI1, SIX3, SIX4, SIX1, SIX2

## PMC5384738 F4
Genes: APP, H2-EA, LYN, YWHAB, HLA-DRA, EGFR, PRKACA

## PMC7994620 F4
Genes: PRKAR1B, PRKAR1A, GNAS, PRKACB, PDE11A, PDE8B, PRKACA

## PMC5386389 F8
Genes: TBK1, IRF3, TRAF3, ATG5, ATG12

## PMC5386661 F10
Genes: AR, TUBB3, IBSP, OLIG2, MBP, GFAP, BMI1

## PMC5387099 F4
Genes: FMO1, FMO2, FMO3, FMO4, FMO5

## PMC538777 F7
Genes: CDK4, MYC, DMP1, JUNB, MDM2

## PMC5388917 F5
Genes: GSK3B, GSK3A, BAD, PTEN, PDK1, MTOR

## PMC5389546 F3
Genes: NFIB, BAD, NF1, RAF1, LAT

## PMC5389954 F1
Genes: LDHA, APC, MB, MYC, LRP6, LRP5

## PMC5390343 F6
Genes: MYD88, SRC, TRAF6, FN1, CD14, ELK1

## PMC5390360 F3
Genes: G6PD, RHEB, G6PDX, TSC2, ULK1, TSC1

## PMC7139310 F1
Genes: APP, PRNP, ATF6, ATF4, BACE1

## PMC5390606 F2
Genes: CCNB1-PS, CDKN1B, CCNB1, CCND1, CDH1, TP53

## PMC5391240 F5
Genes: SMAD3, SMAD2, FRAT1, GSK3B, APC, BCL2

## PMC5391303 F1
Genes: LYN, BCR, CXCL12, SYK, CXCR4, BTK, PLCG2

## PMC5391460 F9
Genes: MAVS, SFPQ, TRAF3, IRF7, DDX60

## PMC5391975 F3
Genes: CXCL12, CXCR4, HGF, MET, FGF2

## PMC5392015 F4
Genes: TGFB1, ACE2, ACE, IL16, IGF1, CD36, CCN2, MTOR

## PMC5392046 F3
Genes: SMAD3, SMAD2, TF, SMAD4, TRF, SMAD7, SMAD6, ALK

## PMC539208 F2
Genes: CR1, CR2, JUN, MYC, AKAP9, FOS, BRAF

## PMC5392205 F10
Genes: CCR2, EGR1, MYD88, IL10, CD4, FOS, TLR4

## PMC6557086 F6
Genes: APP, RET, NOS3, GDNF, SPHK2, SYP, NGF, MTOR

